PD071216
Homo sapiens, Probes & Drugs

Targets (15):
- MEN1 (menin 1): biochemical pActivity 4.4
- GRIA2 (glutamate ionotropic receptor AMPA type subunit 2): biochemical pActivity 5.75
- GRIA4 (glutamate ionotropic receptor AMPA type subunit 4): biochemical pActivity 5.75
- CYP2D6 (cytochrome P450 family 2 subfamily D member 6 (gene/pseudogene)): biochemical pActivity 5.8
- KMT2A (lysine methyltransferase 2A): biochemical pActivity 4.4
- KDM4E (lysine demethylase 4E): biochemical pActivity 4.4
- GRIA3 (glutamate ionotropic receptor AMPA type subunit 3): biochemical pActivity 5.75
- GRIK2 (glutamate ionotropic receptor kainate type subunit 2): cellular pActivity 4.21
- GRIK1 (glutamate ionotropic receptor kainate type subunit 1): biochemical pActivity 4.64
- GRIK5 (glutamate ionotropic receptor kainate type subunit 5): biochemical pActivity 4.64
- GRIK4 (glutamate ionotropic receptor kainate type subunit 4): biochemical pActivity 4.64
- GRIK3 (glutamate ionotropic receptor kainate type subunit 3): biochemical pActivity 4.64
- CYP2C9 (cytochrome P450 family 2 subfamily C member 9): biochemical pActivity 4.5
- GRIA1 (glutamate ionotropic receptor AMPA type subunit 1): biochemical pActivity 5.75
- CYP2C19 (cytochrome P450 family 2 subfamily C member 19): biochemical pActivity 4.9
